Curated Gene Ontology annotations of one organism
Evidence codes: EXP inferred from experiment; ISS sequence or structural similarity

ribonucleoside triphosphate phosphatase activity (molecular function, GO:0017111)
- ORF1 (Genome polyprotein): enables, ISS

extracellular region (cellular component, GO:0005576)
- ORF1: located in, ISS

host cell Golgi membrane (cellular component, GO:0044178)
- ORF1: located in, ISS

host cell cytoplasm (cellular component, GO:0030430)
- ORF2 (Capsid protein VP1): located in, ISS

host cell endoplasmic reticulum membrane (cellular component, GO:0044167)
- ORF1: located in, EXP PMID:29077760; located in, EXP PMID:36992520

host cell mitochondrion (cellular component, GO:0033650)
- ORF1: located in, EXP PMID:29212938

Organism: Lordsdale virus
